GO term: positive regulation of intermediate filament depolymerization
Species: Rattus norvegicus
Database: Gene Ontology annotations
Description: Any process that activates or increases the frequency, rate or extent of intermediate filament depolymerization.
Identifier: GO:0030844
Synonyms: up regulation of intermediate filament depolymerization; up-regulation of intermediate filament depolymerization; upregulation of intermediate filament depolymerization
Parent terms: is a regulation of intermediate filament depolymerization; is a positive regulation of cytoskeleton organization; is a positive regulation of protein depolymerization
Regulates: positively regulates intermediate filament depolymerization
Aspect: biological process
Evidence codes: IBA biological aspect of ancestor; IDA direct assay

Genes annotated directly (1):
- Nes (nestin): involved in, IDA PMID:12686602; IBA
